Organism: Mus musculus
Source: miEAA, miRBase Pubmed precursor

microRNAs (7):
- mmu-mir-6238
- mmu-mir-6239
- mmu-mir-6244
- mmu-mir-6236
- mmu-mir-6240
- mmu-mir-6241
- mmu-mir-6237

microRNA set: 22580345
